Organism: Homo sapiens
Source: GeneSigDB
Tissue: Kidney
Study organism: Human
Platform: affy_HG-U95A
Source paper: PMID 12584564, Table11

Genes (46):
PLCL2 PPP2R5A SC5D PSMB8 KLK1 BPGM SCHIP1 SDC2 C1QB PPFIBP2 RBPMS CFTR CCND1 TBC1D1 RGS1 PKIA KIF13B SYNGR3 LGALS3BP TRIM2 CDS1 ST14 PVALB LCN2 SLC6A3
EPS8 LILRB1 TMX4 PARVB PRKCD IDH3A FOXI1 KIT CLDN3 CD37 NCALD SLC16A7 HLA-DQB1 PFKP BIN1 GADD45G IGFBP3 ARHGDIB TYROBP INHBB SOX4

Signature: Kidney_Yamakazi03_68genes
Table 1. List of genes specifically upregulated in each type of RCC* *Gene symbols  loci  and names are those listed in LocusLink (National Center for Biotechnology Information).  **Interim symbols and names.
